Organism: Homo sapiens
Source: Harmonizome dataset TISSUES Text-mining Tissue Protein Expression Evidence Scores
Set type: tissue
Association: protein-tissue associations from automated text-mining of biomedical literature
Measurement: association by text-mining

Genes (242):
SPACA5 CALCOCO2 TYMS TP53 ABCB1 ISCU VIP FAM161B CASP3 NQO1 SI BAX SPANXB1 DNAJB8 VSIR CDKN1A MLF2 HPD CDH1 CDC14B CA7 OSGIN2 RALY ANG SPANXA2
SPANXA1 JUN B3GALT1 XAGE2 ANXA5 TEX15 KRT24 GLB1 CEACAM5 PTGS2 GSTA1 CASP8 TNFSF10 BNIP3 DPP4 BCL2L1 ODC1 PFKFB3 BNIP3L QTRT1 MUC2 GSTA3 ABCC3 SPN GSTA4
CLIC5 GSTA2 CCNG2 PDCD4 SEPHS2 ST6GALNAC3 GOLGA5 UBR2 CCND1 PCNP CAMK2N2 NR1I2 NECTIN4 PSMB6 TNF ST3GAL1 AKT1 RTEL1 FN1 CDK4 MAP2K4 GSTA5 FASLG IRAG2 IL17C
TMPRSS15 HPSE AAMP CEBPG KRT38 ALPG ALPL ALPP EIF4E MAGEB2 NFE2L3 HRAS PRSS30P CEMIP CALB2 TDRD1 NTSR1 SELENOK CDH3 TXNDC17 SYMPK CD59 CTNND1 CASP9 SRC
ST3GAL2 MRPS7 ESR2 RNH1 SLC51B ST6GAL1 MAGEA12 PARP1 MUC1 PIK3R3 IRF1 CDK6 IFNA1 MYO1B CDK2 GSTM5 CT45A1 NONO CSK LCT GUK1 IGFBP2 TIAM1 MVP KLK14
CTHRC1 MIR185 CCNB1 KRAS ABCG2 TNFRSF12A ENDOG PAGE5 CDX2 TPTE HMGN2 NOCT DHFR ITGA9 SULT1A2 GPX2 GSTZ1 APAF1 SUPT20H FOLR2 WEE1 SELE GAGE1 MMP2 TANK
CYP2F1 XAGE1B TGFB1 SLC16A4 LGALS3 HSP90AA1 MCRIP2 NRP1 ICAM1 MMP7 HOXB9 EPCAM SELENON SLC16A3 C2 CD44 IDE IGFBP6 SLC51A MMP9 BSG CLDN8 SPINK1 CPA1 CDKN2A
TNFRSF1A FOLR1 MLH1 FXYD3 YBX3 CYP3A4 LGALS7 VANGL1 TNFRSF10B CCND3 DDIT3 RPL22 UCHL3 GSTO1 GSTM2 YBX1 NRAS CDKN1B MLPH PCNA TSPO GAGE12I UGT1A10 NTS NR1I3
FABP9 CCM2 ANPEP CRYZ NLRC4 PTK6 DKKL1 SLC39A4 ATF3 KCNE3 CTTN ALDOC MIR22 PIK3R1 MSH2 ITGAL BAGE2 KRT18 SELENOW ART1 ALDOB CLIC1 FFAR2 FUT2 AKAP12
HSPA4 CANX MMP26 FTCD CAT FZD7 CLDN4 MIR10B ING1 EPHA1 NOX1 PPIG ESR1 TOP1 SMAD4 RNASEH2A GSTP1

Gene list: colonic adenocarcinoma cell
A cell of an adenocarcinoma of the colon is a malignant neoplastic epithelial lesion, arising from the colonic mucosa. (BRENDA Tissue and Enzyme Source Ontology, BTO_0000032)
